Mink enteritis virus strain Abashiri: curated Gene Ontology annotations
Source: UniProt-GOA
Evidence codes: ISS sequence or structural similarity

ATP hydrolysis activity (molecular function, GO:0016887)
- NS1 (Initiator protein NS1): enables, ISS

host cell nucleus (cellular component, GO:0042025)
- NS1: located in, ISS
